ML067 Analog
Homo sapiens, Probes & Drugs

Targets (9):
- APEX1 (apurinic/apyrimidinic endodeoxyribonuclease 1): biochemical pActivity 4.45
- BLM (BLM RecQ like helicase): biochemical pActivity 4.5
- ESR2 (estrogen receptor 2): biochemical pActivity 5.15
- HSD17B10 (hydroxysteroid 17-beta dehydrogenase 10): biochemical pActivity 5.3
- L3MBTL1 (L3MBTL histone methyl-lysine binding protein 1): biochemical pActivity 4.5
- POLB (DNA polymerase beta): biochemical pActivity 4.8
- RECQL (RecQ like helicase): biochemical pActivity 4.65
- TDP1 (tyrosyl-DNA phosphodiesterase 1): biochemical pActivity 4.55
- TGR: biochemical pActivity 4.3
